Organism: Homo sapiens
Source: Enrichr library Rare Diseases AutoRIF Gene Lists
Set type: genes associated with a disease
Resource: https://amp.pharm.mssm.edu/geneshot/

Genes (15):
ACTA2 APCS CD4 CHUK EDA EMB IKBKB IKBKE IKBKG IL10 KIT REL RELA TLR4 TNF

Set: NEMO mutation with immunodeficiency
